# thiolester hydrolase activity

Organism: Sus scrofa
Source: Gene Ontology annotations
Aspect: molecular function
Evidence codes: IBA biological aspect of ancestor; IEA electronic annotation

Catalysis of the reaction: RCO-SR' + H2O = RCOOH + HSR'. This reaction is the hydrolysis of a thiolester bond, an ester formed from a carboxylic acid and a thiol (i.e., RCO-SR'), such as that found in acetyl-coenzyme A.

Genes annotated directly (1):
- PNKD (PNKD metallo-beta-lactamase domain containing): enables, IBA

Genes annotated directly: enables, IEA (12):
- A0A286ZVQ0
- A0A8W4FBB8
- ACOT11 (acyl-CoA thioesterase 11)
- ACOT12 (acyl-CoA thioesterase 12)
- ACOT6 (acyl-CoA thioesterase 6)
- ACOT7 (acyl-CoA thioesterase 7)
- BAAT (bile acid-CoA:amino acid N-acyltransferase)
- LOC100158115 (peroxisomal succinyl-coenzyme A thioesterase)
- LOC100515185 (acyl-coenzyme A amino acid N-acyltransferase 2)
- LOC110255172 (acyl-coenzyme A amino acid N-acyltransferase 1-like)
- PPT2 (palmitoyl-protein thioesterase 2)
- PTPRT (protein tyrosine phosphatase receptor type T)

Further genes annotated to more specific terms (33):
- ABCD1 (ATP binding cassette subfamily D member 1)
- ABCD2 (ATP binding cassette subfamily D member 2)
- ABCD3 (ATP binding cassette subfamily D member 3)
- ABHD10 (abhydrolase domain containing 10, depalmitoylase)
- ABHD12 (abhydrolase domain containing 12, lysophospholipase)
- ABHD13 (abhydrolase domain containing 13)
- ABHD17A (abhydrolase domain containing 17A, depalmitoylase)
- ABHD17B (abhydrolase domain containing 17B, depalmitoylase)
- ABHD17C (abhydrolase domain containing 17C, depalmitoylase)
- ACOT13 (acyl-CoA thioesterase 13)
- ACOT8 (acyl-CoA thioesterase 8)
- ACOT9 (acyl-CoA thioesterase 9)
- ACSBG2 (acyl-CoA synthetase bubblegum family member 2)
- CLN5 (CLN5 intracellular trafficking protein)
- CLYBL (citramalyl-CoA lyase)
- CPT1C (carnitine palmitoyltransferase 1C)
- DESI1 (desumoylating isopeptidase 1)
- DESI2 (desumoylating isopeptidase 2)
- ESD (esterase D)
- FASN (fatty acid synthase)
- HADHA (hydroxyacyl-CoA dehydrogenase trifunctional multienzyme complex subunit alpha)
- HAGH (hydroxyacylglutathione hydrolase)
- HAGHL (hydroxyacylglutathione hydrolase like)
- HIBCH (3-hydroxyisobutyryl-CoA hydrolase)
- I3L7X7
- LYPLA1 (lysophospholipase 1)
- LYPLA2 (lysophospholipase 2)
- LYPLAL1 (lysophospholipase like 1)
- MBLAC2 (metallo-beta-lactamase domain containing 2)
- OLAH (oleoyl-ACP hydrolase)
- PLA2G6 (phospholipase A2 group VI)
- PPT1 (palmitoyl-protein thioesterase 1)
- THEM5 (thioesterase superfamily member 5)

Identifier: GO:0016790
Synonyms: thiolesterase activity
Parent terms: is a hydrolase activity, acting on ester bonds
Child terms with annotated genes: hydroxyacylglutathione hydrolase activity (3); palmitoyl-(protein) hydrolase activity (14); acyl-CoA hydrolase activity (25); fatty acyl-[ACP] hydrolase activity (2); S-formylglutathione hydrolase activity (1)
